Set: Chlorzoxazone
Species: Homo sapiens
Database: Harmonizome dataset HMDB Metabolites of Enzymes
Description: A member of the class of 1,3-benzoxazoles that is 1,3-benzoxazol-2-ol in which the hydrogen atom at position 5 is substituted by chlorine. A centrally acting muscle relaxant with sedative properties, it is used for the symptomatic treatment of painful muscle spasm. (Chemical Entities of Biological Interest Ontology, CHEBI_3655)
Link: http://www.hmdb.ca/metabolites/HMDB14500
Set type: metabolite
Association: protein-metabolite associations by manual literature curation
Measurement: association by literature curation

Genes (8):
CYP2E1, ABCB1, CYP1A1, CYP2D6, CYP1A2, KCNMA1, CYP3A4, CYP2A6
